Gene list: PSMC1
Species: Homo sapiens
Database: Harmonizome dataset MSigDB Cancer Gene Co-expression Modules
Description: proteasome (prosome, macropain) 26S subunit, ATPase, 1. The 26S proteasome is a multicatalytic proteinase complex with a highly ordered structure composed of 2 complexes, a 20S core and a 19S regulator. The 20S core is composed of 4 rings of 28 non-identical subunits; 2 rings are composed of 7 alpha subunits and 2 rings are composed of 7 beta subunits. The 19S regulator is composed of a base, which contains 6 ATPase subunits and 2 non-ATPase subunits, and a lid, which contains up to 10 non-ATPase subunits. Proteasomes are distributed throughout eukaryotic cells at a high concentration and cleave peptides in an ATP/ubiquitin-dependent process in a non-lysosomal pathway. An essential function of a modified proteasome, the immunoproteasome, is the processing of class I MHC peptides. This gene encodes one of the ATPase subunits, a member of the triple-A family of ATPases which have a chaperone-like activity. This subunit and a 20S core alpha subunit interact specifically with the hepatitis B virus X protein, a protein critical to viral replication. This subunit also interacts with the adenovirus E1A protein and this interaction alters the activity of the proteasome. Finally, this subunit interacts with ataxin-7, suggesting a role for the proteasome in the development of spinocerebellar ataxia type 7, a progressive neurodegenerative disorder. [provided by RefSeq, Jul 2008] (NCBI Entrez Gene Database, 5700)
Link: http://www.broadinstitute.org/gsea/msigdb/cards/MORF_PSMC1
Set type: co-expressed gene
Association: gene-gene associations by co-expression of genes across collections of microarray samples
Measurement: gene expression by microarray or RNA-seq

Genes (190):
SNRPE, SEC13, MTDH, DNPEP, UBA1, PITRM1, SF3B2, CDK7, MRPL9, EIF3B, SUMO1, TM9SF1, DRG1, CALM1, CTCF, HNRNPUL1, PPP1CA, YY1, NDUFS3, RPL36AL, GABARAPL2, SMARCD2, ATP6V0E1, YWHAB, PSMB1,
CCT2, PSMC1, RAE1, BANF1, IST1, BCAP31, TDG, ANP32B, POLR2G, UTP18, CDC123, CAPNS1, CANX, URI1, RBM42, PPP1R7, CFDP1, MAEA, SOD1, TMEM183A, UBE4A, CYC1, RER1, SLC7A5P1, COX6B1,
ELOC, SIVA1, NDUFA1, SEM1, GGCT, HSP90AA1, TMBIM6, POLR2H, SSNA1, ARHGDIA, COX17, COX11, NME2, LSS, PSMD8, COIL, EEF1A2, TUG1, SEPTIN2, SYPL1, CDIPT, ATIC, BUD31, MBTPS1, GATD3,
VTI1B, COX5A, RAB5A, NDUFB1, ADAR, VPS72, KARS1, NDUFS1, NEDD8, HSD17B10, SAP18, PSMC4, ELOB, MYL12A, TBCA, CLTA, ARF3, STOML2, HSBP1, ETFA, MRPS11, UBR5, HNRNPA3, NDUFAB1, RPP38,
BAG5, PDCD6, COMMD4, TECR, SUMO3, MORF4L2, SKP1, SSR2, PTPA, ARF5, YWHAE, HNRNPAB, PAF1, SETD3, ATP6V1E1, PSMB5, VPS52, ENSA, LAMTOR5, SRP9, TMED2, EIF5, ATP5F1C, BBLN, KPNA2,
PRMT1, PSMC5, RAD23B, PPP4C, TMED10, LSM3, ERH, AP2S1, NDUFA2, EEF1D, RNF6, SMG7, FAM20B, ATOX1, SPTLC1, CNBP, EIF4E2, PSMA4, COX4I1, RAN, SEPHS2, FUBP1, SRP19, UQCRB, HMGN1,
EIF3C, TOP1P2, COX7A2, TMEM147, VCP, CCT7, PSMD9, ADRM1, PPP2R1A, PSMC6, GMFB, AP2M1, STX16, MYL12B, RBM4, RAD21, CBX3, MBD4, COX7A2L, MAD2L1BP, PSMD7, HARS2, DPM1, SNRPG, PSMA3,
PPP6C, PSMB4, AKT1, COPS5, CNIH1, COX6A1, ATP5MF, PSMC3, PUF60, JTB, URM1, DCTN2, ZC3H14, PSMA2, PSMC2
